microRNA set: negative regulation of urine volume (GO:0035811)
Species: Homo sapiens
Database: miEAA, GO Annotations indirect mature

microRNAs (13):
- hsa-miR-124-3p
- hsa-miR-4287
- hsa-miR-4685-3p
- hsa-miR-96-5p
- hsa-miR-7111-3p
- hsa-miR-4723-3p
- hsa-miR-6885-3p
- hsa-miR-5089-3p
- hsa-miR-182-5p
- hsa-miR-3183
- hsa-miR-335-5p
- hsa-miR-6769b-3p
- hsa-miR-483-3p
